abnormal pulmonary alveolus morphology
Mus musculus (genes given as human orthologs), Harmonizome dataset MPO Gene-Phenotype Associations

any structural anomaly of the small sac-like dilations of the distal airspace of the lung; they are present along the walls of the alveolar sacs, alveolar ducts and terminal bronchioles; gas exchange of oxygen and carbon dioxide between alveolar air and blood in the pulmonary capillaries takes place across the cell walls (Mammalian Phenotype Ontology, MP_0002270)

Link: http://www.informatics.jax.org/searches/Phat.cgi?id=MP:0002270
Set type: phenotype
Association: gene-phenotype associations from phenotyping studies of knockout mice
Measurement: association by various assays depending on phenotype

Genes (157):
ABCA1, ABCA12, ABCA3, ABCG1, ADA, ADGRF5, ADRA2B, AFF4, AP3B1, APOE, ATP7A, ATXN1L, B4GALT1, BID, BLOC1S6, BMPER, BMPR2, CAV1, CAV2, CBY1, CCN2, CEBPA, CEBPG, CELSR3, CFTR,
CIC, CITED2, CLIC5, COL2A1, CRB3, CREBBP, CSF2, CSF2RB, CTSA, CYP1A2, DHCR7, DKC1, DMRT2, DOK7, DPPA4, EDN2, EGFR, ELN, EPAS1, ERRFI1, ESR2, FAM20A, FBLN1, FBLN5, FBN1,
FENDRR, FOXP2, FSTL1, FUT8, G3BP1, GLCE, GLI2, GRB10, GREM1, GRIN1, HBEGF, HCK, HEY2, HIF3A, HOPX, HOXA5, HPS1, HS6ST1, HSD11B1, HSPA5, IGF1, INPP5D, ITGB6, KL, KMT5B,
LFNG, LHX4, LIPA, LMNB1, LOXL1, LPL, LRP2, LRRK2, LTBP4, LYST, LYZ, MAN1A2, MAPK6, MAPK8IP3, MEG3, MEX3C, MMP14, MORF4L1, NABP2, NDST1, NEDD4L, NEUROD1, NFIB, NKX2-1, NOS3,
NPAS3, NPC1, NPC2, NR3C1, PAX3, PDGFA, PDGFRA, PDPN, PECAM1, PHF14, PKDCC, PLA2G15, POLB, PRDX6, PROP1, PSEN1, PSEN2, PTGER4, PTGES3, PTHLH, RAB38, RAF1, RASSF9, ROBO1, ROR1,
ROR2, RSPO2, S1PR3, SFTPB, SFTPC, SFTPD, SGPL1, SLC27A4, SLC2A10, SLC35C1, SMPD1, SMPD3, SNX5, SOCS1, SP3, SP6, SPTA1, SSR3, TAB1, TCF21, TGFB3, TIE1, TIMP3, TLR4, TMEM38B,
TMTC3, TNS3, TRIP11, TRPS1, WNT7B, WWTR1, XRCC2
